Organism: Mus musculus
Source: Mouse Genome Informatics, Mammalian Phenotype annotations of single-gene genotypes

Genes whose perturbation gives this phenotype (8):
- Aldh1b1 (aldehyde dehydrogenase 1 family, member B1): Aldh1b1<tm1.1(KOMP)Vlcg>/Aldh1b1<tm1.1(KOMP)Vlcg> PMID:26518685
- Cadps2 (Ca2+-dependent activator protein for secretion 2): Cadps2<tm1Bros>/Cadps2<tm1Bros> PMID:18177725
- Gcgr (glucagon receptor): Gcgr<tm1Mjch>/Gcgr<tm1Mjch> PMID:23160527
- Lepr (leptin receptor): Lepr<db>/Lepr<db> PMID:393618
- Mir375 (microRNA 375): Mir375<tm1Stf>/Mir375<tm1Stf> PMID:19289822
- Pdx1 (pancreatic and duodenal homeobox 1): Pdx1<tm2Cvw>/Pdx1<+> PMID:11781323
- Thra (thyroid hormone receptor alpha): Thra<tm1.1Fcas>/Thra<tm1.1Fcas> PMID:21914860
- Wfs1 (wolframin ER transmembrane glycoprotein): Wfs1<tm1Yoka>/Wfs1<tm1Yoka> PMID:15056606

Phenotype: increased glucagon secretion
greater than normal production or release of this hormone secreted by the alpha cells of the islets of Langerhans; it normally plays a role in regulation of blood glucose concentration, ketone metabolism, and other biochemical and physiological processes
Identifier: MP:0002710
Synonyms: elevated glucagon secretion
Parent terms: is a abnormal glucagon secretion
